Organism: Homo sapiens
Source: Gene Ontology annotations
Aspect: molecular function
Evidence codes: IDA direct assay; IEA electronic annotation

Genes annotated directly (3):
- LDHD: enables, IDA PMID:38373542
- LDHB: enables, IEA
- LDHA: enables, IEA

Further genes annotated to more specific terms (3):
LDHAL6A, LDHAL6B, LDHC

GO term: lactate dehydrogenase activity
Catalysis of the reaction: lactate + NAD+ = H+ + NADH + pyruvate.
Identifier: GO:0004457
Parent terms: is a oxidoreductase activity, acting on CH-OH group of donors
Child terms with annotated genes: D-lactate dehydrogenase activity (1); L-lactate dehydrogenase activity (5)
